Phenotype: absent club cells
Species: Mus musculus
Database: Mouse Genome Informatics, Mammalian Phenotype annotations of single-gene genotypes
Description: absence of the rounded, club-shaped, nonciliated cells found between ciliated cells in the bronchiolar epithelium
Identifier: MP:0011071
Synonyms: absent bronchiolar exocrine cells; absent Clara cells
Parent terms: is a decreased club cell number

Genes whose perturbation gives this phenotype (1):
- Wfdc2 (WAP four-disulfide core domain 2): Wfdc2<tm1.1Ohbo>/Wfdc2<tm1b(EUCOMM)Hmgu> PMID:31562139
